Relations of Homo sapiens ZMYND15 in MSigDB transcription factor motif sets, through Pathway Commons

ZMYND15 has its expression controlled by ATF2; ATF3; ATF4; CREB1; E4F1; IRF7; IRF8; JUN; RELA.